Gene list: PMC10758965__F2
Species: Homo sapiens
Database: Harmonizome dataset PFOCR Pathway Figure Associations 2024
Description: Regulatory mechanisms of one-carbon metabolism enzymes (Pathway Figure Optical Character Recognition, )
Study: PMC10758965
Link: https://pfocr.wikipathways.org/figures/PMC10758965__F2.html
Set type: pathway
Association: protein-pathway associations extracted from figures in published literature
Measurement: association by literature curation

Genes (18):
ALDH1L2 ATF4 DHFR E2F1 FOXM1 MTHFD1 MTHFD1L MTHFD2L MTHFR MTR MYC PHGDH PSAT1 PSPH SHMT1 SHMT2 TYMS YBX1
